# regulation of multicellular organism growth

Organism: Homo sapiens
Source: Harmonizome dataset GO Biological Process Annotations 2025
Set type: biological process
Association: gene-biological process associations from curated gene annotations
Measurement: association by literature curation

Any process that modulates the frequency, rate or extent of growth of the body of an organism so that it reaches its usual body size. (Gene Ontology, GO_0040014)

Genes (17):
APP, BBS2, GDF15, GH1, GHR, GHRH, GHRHR, GHRL, GHSR, GNAS, MBD5, MFSD2A, PPIB, PTCH1, SOD1, STAT5A, STAT5B

Link: http://amigo.geneontology.org/amigo/term/GO:0040014
